Disease: blood coagulation disease
Species: Danio rerio
Database: Alliance of Genome Resources disease annotations
Description: A hematopoietic system disease that is characterized by abnormal blood clotting or bleeding.
Identifier: DOID:1247
Synonyms: abnormality of coagulation; blood coagulation disorder; blood coagulation disorders; postpartum coagulation defect; postpartum coagulation defect with delivery
Parent terms: is a hematopoietic system disease
Child terms with annotated genes: hemophilia (40); disseminated intravascular coagulation (16); hemorrhagic disease (408); thrombophilia (42); purpura (47); Inherited Blood Coagulation Disease (108); Coagulation Protein Disorders (56)
Further genes annotated only to more specific terms: 410
Evidence codes: IEA electronic annotation

Associated genes (8):
- apol1 (apolipoprotein L1): implicated via orthology, IEA based on APOLD1 (Hsa)
- f7 (coagulation factor VII): implicated via orthology, IEA based on F7 (Hsa)
- f7i (coagulation factor VIIi): implicated via orthology, IEA based on F7 (Hsa)
- ggcx (gamma-glutamyl carboxylase): implicated via orthology, IEA based on GGCX (Hsa)
- jak2a (Janus kinase 2a): implicated via orthology, IEA based on JAK2 (Hsa)
- jak2b (Janus kinase 2b): implicated via orthology, IEA based on JAK2 (Hsa)
- plat (plasminogen activator, tissue): marker via orthology, IEA based on PLAT (Hsa)
- si:cabz01007807.1 (si:cabz01007807.1): implicated via orthology, IEA based on APOLD1 (Hsa)
